ZNF20 (zinc finger protein 20)
Homo sapiens, ChEA3 tissue library, circulatory

Content: genes co-expressed with the factor in samples of this tissue

Co-expressed genes (300):
PGA3, NBPF19, AOAH, OR7E94P, RASSF5, IL12RB1, LAIR1, CCR5, HLA-DQB1, IL2RB, MED15P9, CPVL, IFNG, CST7, HLA-DRA, JAML, GTSF1, CFHR1, GPR183, RP11-606M12.1, RP11-551L14.4, SULT2A1, ABCB5, PCDHGA10, ARAP2,
CDH18, MAP4K1, HLA-DRB1, HLA-DPA1, SLAMF7, ALOX5AP, HLA-DPB1, GGTA1P, SELENOK, COXFA4L3, AL691477.1, SYNE4, NBPF9, PLEK, HMGN2P46, BEND2, ARHGAP9, IGHVII-23-1, HLA-DRB3, MS4A6A, TRAC, COX17P1, FCGR2A, IL1RN, SEC62,
RP11-75L1.2, LILRB4, RPL3P4, IRF8, AP000687.1, CD48, AGBL4, TRAT1, H3-3B, PTPN2, RP11-157G21.2, CLEC2D, RP11-531F16.3, NCF1C, CH17-472G23.2, EML4, IL2RG, RBM48, CTB-63M22.1, WNT9B, GNRHR2, GMFB, GZMB, TPSB2, TXNP1,
ICOS, IHO1, AC092933.4, HCST, LCK, FAM177B, AC004953.1, CD6, GPR132, SLC13A5, IL10, PRR23C, RP11-34P1.2, SASH3, CTD-2062F14.2, UBE2D1, RPL6P27, ITGB2, FTLP14, SLAMF6, CD96, FPR1, PLBD1, TMEM45B, FNDC1,
TMEM176B, MPIG6B, GJB2, TRBC1, APBB1IP, CD52, NBPF12, ZNF585A, GMPSP1, JAKMIP2, FGR, RP11-208P4.1, MGC2752, SEMA4A, SLAMF1, GZMH, STAT4, CD58, UBBP1, RPL7P60, RPS23P8, CCL5, FTH1P10, CREM, HLA-DRB5,
RPL36AL, CD8A, HLA-DMB, FOSB, EOMES, RHOH, ZNG1B, EREG, CCL4, LSMEM1, FAM133DP, CTD-2623N2.3, RP11-544A12.5, RP11-126M14.1, SAMSN1, FTH1P4, NBPF14, CXCL8, RP11-331G2.6, CTD-2027G2.1, RP11-583F2.1, RP11-486A14.1, RP11-175B9.3, APOC1P1, FTLP15,
CCDC152, TNFSF8, AC007881.4, OR7A17, CD2, FTH1P11, CCL20, GLRX2, MED4, MCOLN2, IGHVII-30-43, CCR7, PLAUR, PIK3R5, ZRSR2, NDUFA12, MNDA, AC079354.6, PILRA, NECTIN4-AS1, MS4A7, APOBEC3H, RP11-134F2.7, ARIH2OS, RP11-543P15.1,
ELOBP1, RP13-130D24.1, ICAM4, IL21R, CH17-8C20.5, CHURC1-FNTB, CXCL3, ELOC, NPM1P27, P2RY10, EVI2A, CXCL2, AL645728.1, HLA-DMA, MMP19, ARL4C, RP11-325O24.5, LRRC69, DIRAS2, AC002075.4, RP11-360D2.2, FAM204BP, RPS27P23, ADAMTS7P4, DUSP2,
OR7D2, RCSD1, AC005776.1, TNFAIP3, AIF1, RP11-217O12.1, AC004813.1, CD247, SAT1, RUNX3, IRAG2, RP11-345J4.6, SLIRP, EDARADD, MTND1P23, CD3D, AKR7L, RABGEF1, P2RY8, HCK, FCGR1BP, PA2G4P4, B2M, FGD3, CCL22,
HDC, SPATA31A7, MZB1, COX7A2P2, RP11-325E5.4, ZEB2P1, TMPRSS7, SNRPFP1, RP11-435P24.2, RP11-153I24.5, ITGAL, GCH1, TRPM6, MTND3P25, TSSC2, CDKL3, BIRC3, MRNIP, PTPN22, RP11-389O22.4, RPL23AP91, CXCR6, IL10RA, KMO, RP11-465B22.3,
KLRB1, IGSF6, AC009302.2, STMND1, ASIC4, CCDC174, AQP9, FAM133B, TMEM239, PHF11, EED, SCIMP, RP11-445N18.3, RP3-423B22.5, TNFSF14, CCL3, HCAR2, NBPF17P, CD53, RP11-195C7.2, PBX4, MOG, PSTPIP1, CERKL, RGS2,
AP001052.1, SH2D2A, RP5-1056L3.3, CWC25, RPS27, FCGR2B, TENT5C, RP11-50D9.1, GLRX, RNASET2, BCAS2, A2ML1, PLA2G2C, EPC1, TNFAIP6, LPAL2, GALNTL5, RPSAP48, MS4A4A, RPL31P50, FTLP6, RP11-434J24.2, SFT2D1, RP11-283C24.2, AC145141.1
